Organism: Caenorhabditis elegans
Source: Gene Ontology annotations
Aspect: biological process
Evidence codes: IGI genetic interaction; IMP mutant phenotype

Genes annotated directly (15):
- gap-1 (C2 domain-containing protein;GTPase Activating Protein family;Ras GTPase-activating protein gap-1): involved in, IGI with gap-2 PMID:26469632
- nos-1 (Nanos-type domain-containing protein): involved in, IMP PMID:25108196
- glr-1 (Glutamate receptor 1): involved in, IMP PMID:22307086
- fkh-9 (Forkhead transcription factor fkh-9): involved in, IGI with daf-2 PMID:26675724
- nhr-153 (Nuclear hormone receptor family member nhr-153): involved in, IGI with daf-2 PMID:26675724
- daf-16 (Forkhead box protein O): involved in, IGI with daf-2 PMID:26675724
- add-1 (Adducin-related protein 1;Class II aldolase/adducin N-terminal domain-containing protein): involved in, IMP PMID:22307086
- gpa-10 (Guanine nucleotide-binding protein alpha-10 subunit): involved in, IGI with daf-2 PMID:26675724
- let-60 (Ras protein let-60): involved in, IGI with gap-2 PMID:26469632; IGI with gap-3 PMID:26469632
- str-131 (Serpentine receptor class r-10): involved in, IGI with daf-2 PMID:26675724
- gap-3 (Ras-GAP domain-containing protein;SH2 domain-containing protein): involved in, IGI with gap-2 PMID:26469632; IGI with let-60 PMID:26469632; IMP PMID:26469632
- acy-1 (adenylate cyclase): involved in, IMP PMID:25108196
- gap-2 (Ras GTPase-activating protein gap-2): involved in, IGI with gap-1 PMID:26469632; IGI with let-60 PMID:26469632; IGI with gap-3 PMID:26469632; IMP PMID:26469632
- srd-28 (Serpentine receptor class delta-28): involved in, IGI with daf-2 PMID:26675724
- syx-2 (Putative syntaxin-2): involved in, IGI with daf-2 PMID:26675724

GO term: short-term memory
The memory process that deals with the storage, retrieval and modification of information received a short time (up to about 30 minutes) ago. This type of memory is typically dependent on direct, transient effects of second messenger activation.
Identifier: GO:0007614
Parent terms: is a memory
